Organism: Homo sapiens
Source: ChEA3 tissue library, all tissues
Content: genes co-expressed with the factor in samples of this tissue

Co-expressed genes (300):
NCOA3, USP32, TRIM37, CSDE1, KRT8, GATA3, N4BP3, SMARCD2, FOXA1, RPS6KB1, PSMD6, CDH1, HIPK1, BCAS3, SPTSSB, KRT18, TBC1D9, AKT1, GRHL2, MED13, SULF2, ESRP2, SEC16A, PREX1, SLC9A2,
CLTC, KRT80, APPBP2, HOXC13, KDM2A, BCL9L, XBP1, BLTP2, FAM120A, ESR1, ERGIC1, SP1, CERS2, GLYATL2, SYTL2, TRIM25, ADAR, PABPC1, PIEZO1, DIDO1, ZBTB42, TRAPPC10, PPM1D, EPN3, CLDN4,
SLC38A1, RAD23B, EIF4G1, PCNX3, NSD1, ZNF592, UBR5, NUFIP2, ISY1-RAB43, SACK1H, EFNA1, NRAS, IGSF3, MYO5C, NOP9, BRIP1, SPOPL, TRRAP, SEC63, RXRA, MARK2, GCFC2, SLC39A6, PLEKHF2, IGF2R,
STARD10, CNOT1, UPF1, CPT1A, USP7, ATXN1L, WWP1, SPDEF, TFF1, TET3, NUMA1, ARFGEF2, APH1A, HUWE1, ERBB3, G6PD, ACTR2, MAML1, BAZ2A, TRIM33, DDX42, ADIPOR2, ESRP1, EIF4B, HTT,
CACNG4, RP11-40A7.2, PLCG1, NHSL3, MLPH, GREB1, PIP5K1A, EEF1A2, UBP1, LRATD2, BMP7, BRD2, CHST15, ARHGAP35, TCF20, WDR26, SUPT6H, HEATR6, RCOR1, RALGAPB, TFAP2C, KDM3B, TATDN2, TRIP12, VAV2,
GNA13, RAP2B, ZDHHC7, KLHL2, EIF3B, CANT1, INPPL1, GSE1, PTBP3, PBX2, ZDHHC20, GCN1, ACIN1, RASSF3, EP300, ZBTB34, ANKRD52, IQGAP1, HDGF, EPHB4, DIAPH1, KHNYN, LMNB1, HNRNPUL1, RNF169,
TRIB1, RARA, SMG1, UBE2Z, PURB, PAK2, MCCC2, HDLBP, LARP1, PPP4R3A, LSM14B, SMCR8, CYB561, SETD1B, SACK1B, HNRNPUL2-BSCL2, MBOAT1, NACC1, GID8, PRRC2A, NECTIN4, NUP153, BAMBI, GNB2, PACS1,
UBTF, MED13L, SRRM2, SH3RF1, AHCTF1, JPT2, CCDC47, UBN1, ATP11B, FOXI1, SMG7, MCL1, NUP210, ANXA9, GTF2I, TMEM64, NBEAL2, GSPT1, KDM5C, CHD6, U2AF2, PRMT6, SEPTIN9, IRS1, YOD1,
AP1M2, TLE3, ULK1, ATXN7, BLMH, WASHC5, F11R, ASXL2, SP3, SMCHD1, XPOT, NOTCH2, AP1G1, HNRNPL, CDC42SE1, KDM7A, MBTPS1, PRPF8, JMJD1C, CENPB, MYH9, OR2A4, CREB3L4, HNRNPF, GTF3C1,
CCT7P1, RAB35, TMEM164, LRRC31, RAD21, FBRS, OSGIN2, TAOK2, FKBP4, MAP3K1, EEIG2, CREBBP, NHERF1, EEF2, RAI1, ALDH3B2, GLYR1, XPO6, ELK4, WEE1, WNK1, SRCAP, TBX2, ELF4, SSH3,
SOWAHB, CORO1B, GFRA1, CDC42BPG, CCDC88C, FAM91A1, ERBIN, SLC6A6, ZNF687, ZDHHC5, RCC2, STRN, RGL2, ST3GAL1, GATAD2A, NET1, SEMA4C, ELL, PHF12, SNRNP200, VANGL1, PSME4, AXIN1, PICALM, RNF44,
RBM12B, CPSF2, TASOR2, DDX17, SCAF8, TM9SF3, CACNA1H, SPINT1, WWC3, ARF3, CDC42BPB, CDKN1B, PTPRJ, PIK3CB, KRT19, SMG5, NPEPL1, HNRNPU, RARG, EEIG1, PRKCD, SORL1, CCDC85C, CLDN3, GRINA

Transcription factor: ZNF217 (zinc finger protein 217)
